regulation of mRNA metabolic process
Canis lupus familiaris, Gene Ontology annotations

Any process that modulates the frequency, rate or extent of mRNA metabolic process.

Identifier: GO:1903311
Synonyms: regulation of mRNA metabolism
Parent terms: is a regulation of RNA metabolic process
Regulates: regulates mRNA metabolic process
Child terms with annotated genes: regulation of mRNA processing (91); regulation of mRNA catabolic process (125); regulation of mRNA modification (1); regulation of deadenylation-independent decapping of nuclear-transcribed mRNA (1); negative regulation of mRNA metabolic process (58); positive regulation of mRNA metabolic process (72)
Aspect: biological process
Evidence codes: IEA electronic annotation

Genes annotated directly (2):
- APOBEC1 (apolipoprotein B mRNA editing enzyme catalytic subunit 1): involved in, IEA
- PCBP4 (poly(rC) binding protein 4): involved in, IEA

Further genes annotated to more specific terms (207):
LOC119865722, SYNCRIP, PAN3, C1QBP, TENT5D, CAPRIN1, RBM23, PAN2, NOCT, THRAP3, A0A8I3NY26, DDX5, RBM11, CSDE1, PUM2, FXR2, RBFOX1, CELF3, TUT7, TENT5B, FASTKD1, CNOT1, LARP1B, PDE12, NYNRIN,
KHSRP, THUMPD2, PRDX6, SRPK2, TENT4A, MYD88, HNRNPAB, TIA1, HELZ, RBM5, FBLL1, CDK11, SF1, ZFP36, SRSF7, CCNL1, AXIN2, RBM20, NANOS2, KHDRBS1, RBM7, ZBTB7A, SF3B4, SAP30BP, NRDE2,
WTAP, VIP, ELAVL1, RIDA, YTHDC1, PNLDC1, CNOT6, ELAVL4, LOC607384, RC3H2, RBM25, AGO2, ZC3H12D, NSRP1, RBM39, TNRC6B, SRSF3, HNRNPL, CELF1, DDX17, A0A8I3Q5U1, LARP1, PKP1, A0A8I3Q4U9, NOVA2,
SRRM1, POLR2G, CNOT4, KHDRBS2, LSM1, JMJD6, CLP1, PNPT1, TENT5A, RBM47, ZC3HAV1, CSDC2, LOC480466, PTBP1, YTHDF2, SAMD4A, A0A8I3Q3B3, CSTF3, ZC3H14, KAT8, FMR1, RBM24, QKI, EIF4A3, DAZAP1,
DHX34, TIAL1, SRSF10, NUP98, TRAF5, DCP1B, DIS3L2, TENT4B, DCPS, SRSF6, GDNF, NOVA1, CPEB3, IKBKE, RBFOX3, KHDRBS3, DHX36, CARHSP1, SRSF5, IGF2BP3, A0A8I3PDC8, NANOS1, ANGEL2, CASC3, ALKBH5,
FXR1, RBM14, DCP1A, SAFB, HNRNPD, CELF4, SRPK1, RBM4B, YTHDF3, PTCD2, PLEKHN1, SRPK3, BOLL, DHX9, IGF2BP1, RBFOX2, PATL1, SLTM, SRSF4, METTL14, CDK9, NCBP1, LARP7, TRAF3IP2, FASTKD5,
U2AF2, PARN, PIWIL2, EIF4ENIF1, TRAF2, CNOT9, RBM15, ZC3H12A, TENT5C, RPS6KB1, ZFP36L2, RC3H1, FASTKD2, TNRC6A, CCNL2, CELF5, TUT1, RBM15B, IWS1, FASTKD4, CSTF1, RBM8A, E2F1, PUF60, RBM33,
CNOT7, SRRM4, SAFB2, PATL2, TNRC6C, FASTK, NANOS3, TRIM71, CELF6, ADARB2, MEIOC, DAZL, SRSF9, DND1, SON, UPF1, DCP2, KHNYN, ZFP36L1, SAMD4B, METTL16, TUT4, FASTKD3, TOB1, SF3A1,
PRRC2A, TTC5, AHCYL1, SMNDC1, PUM1, LRPPRC, CNOT3
